# gallbladder

Organism: Homo sapiens
Source: Harmonizome dataset HPA Tissue Gene Expression Profiles
Set type: tissue
Association: gene-tissue associations by differential expression of gene across tissues
Measurement: gene expression by RNA-seq

A small, pear-shaped muscular sac, located under the right lobe of the liver, in which bile secreted by the liver is stored until needed by the body for digestion. (BRENDA Tissue and Enzyme Source Ontology, BTO_0000493)

High expression (636):
FGF19, NDUFA7, UGT2B28, PALS2, CHST4, ABL2, GOLPH3, EFL1, ANXA4, SKIL, CAPN12, PLD1, C1QTNF5, GEM, ZPLD1, CILP2, ZNF189, PDSS2, FAM169BP, TPST1, CCKAR, COL10A1, PLA2G6, SNAI1, GLYATL2,
MUC5B, MOGAT1, SGMS2, SRD5A3, FGF5, TPRN, MXRA8, ONECUT1, HMSD, FHIT, DUOX2, HAPSTR1, OLFML2B, PCDHB13, ONECUT2, TNFSF18, LIF, KERA, DYRK3, MTCL1, GPBAR1, MMP19, ERF, CHSY3, DACT1,
C6orf141, ABCB5, MMP2, CHIC2, SPTBN5, WDR44, SPP1, PCOLCE, CYTH2, COLEC11, LAMP2, ZFHX3, ITGBL1, TMEM86B, TSLP, HSPA1A, CATSPERB, LYPD6, MFAP4, SULT1C4, CLCF1, CCL2, EFCAB8, CSMD2, HSPA1B,
CD99, TM4SF4, ALLC, F2RL2, GPC6, LUM, NFATC2, PCDHA4, CRY1, CTSK, CRP, HIVEP2, FNDC1, GAS2L3, CCDC102B, FOXL1, TM4SF1, RNF183, SLC38A11, CTSD, DUOXA2, UGT2B11, FAM180A, MCTP1, MFAP2,
VMP1, ADAMTS14, THBS2, AKR1C4, PLXDC2, STKLD1, FBRSL1, CA9, BAAT, CTHRC1, PRDM6, HS3ST1, GPHA2, MUCL3, UGT2B10, KCNS1, CYP2C8, MMP14, CST1, SLC38A6, NXF3, KRT39, DNM1, LOX, GLT8D2,
SOCS3, OR8S1, ASGR2, TIMP1, CREG1, LRP10, C2CD4C, TRIQK, SGK1, IL13, AMBP, USP41P, PTPRK, SPATS2L, CHRNE, GLI2, COL1A1, MSANTD3, COL11A1, COL1A2, GC, NPBWR1, SKI, EXOC6, COL14A1,
CCDC50, PPP1R1C, ZSWIM6, MMP7, SLC22A9, PLPP4, FOSL1, CH25H, SLC19A2, C1orf94, CLDN2, CPXM1, MBD5, MMP1, PDGFRB, FGF7, CST4, TMCC1, EPB41L4A, ANTXR1, CES1, CDH24, ADAMTS6, CES5A, ABHD4,
PIEZO2, PRICKLE4, CCL4L1, PLPPR4, LGR6, CCL20, BACE2, PODN, SLC1A7, LCN2, TNFAIP6, EGR2, IL11, PLPP1, TGFB3, MUC5AC, MCL1, CRACD, TMEM119, GREM2, SQSTM1, GLP2R, F2R, PPP2R5B, DEPDC1B,
PLXDC1, IL17C, COL3A1, CRLF2, SLC10A1, CDK15, SH3D19, DAP, SLC12A8, MAJIN, BGN, KCNE4, SNED1, GABRB3, CPQ, LMO7DN, RBM46, HBEGF, AEBP1, RIC8B, REC8, B3GALT2, QSOX1, PELI2, LRRC17,
PPFIA1, HABP2, CHRDL2, GPATCH2, SERPINA4, COL5A2, EPHA3, VPS41, CBLN1, SPARC, TNFRSF10B, TCN1, CRISPLD2, CARD19, CDH6, CXCL6, FRS2, SMCO3, ADAM9, PER2, GDF6, DNAJB1, CLEC3A, STMND1, APOL5,
BDKRB1, FRZB, FBLN1, SNX9, ARL10, IGSF10, SLC5A2, C12orf75, UGT2B15, SERTAD1, PIK3C2A, ARID5B, VNN1, CST2, SLIT3, CIMAP1C, CREB5, RDH12, SIL1, LMNA, ATP7B, TSC22D2, VSIG1, C1R, FAT4,
LDHAL6B, OR52N2, ZNF385D, KCND1, PLK3, PAH, CYP3A7, GLMP, H2AB3, DIRAS2, CCPG1, LYPD6B, TAS1R1, CHRM2, INHBA, ADAMTS10, IL15RA, DCAF12L1, DPYD, MUC20, FSD1, CRISP2, TLL1, RSPRY1, SELENON,
HDC, JMJD1C, CILP, HIF1A, ARL5B, ZSCAN31, TCP11L1, CFH, A4GNT, DCDC1, SERPINE1, EGR3, KIAA1755, TBCD, FBLN5, ARSH, ANXA13, ZC3H12A, SOCS4, STX1A, ADAM32, LSAMP, RARA, PRND, CPA3,
GREM1, SEMA3E, SMOC2, CORIN, VTN, IL7, DCBLD1, SDCBP, SERPINA6, SPHK1, HHAT, MIOX, C1S, ASPHD1, PCDHGA12, OR1L8, PON1, MYC, TRIM9, TXNRD1, USP45, FOSB, FAP, WEE1, SFRP2,
RHOJ, LRRC3, ABI3BP, CPB2, SLC2A14, IFI44L, SYCE3, ANO3, SLC28A3, TPSAB1, LGALS2, ARL15, ZBTB38, F5, CPNE8, SLC66A3, PLVAP, ADRA2A, ATG101, HTRA1, NRG3, CCL3L1, SLC25A25, TFF2, RAPGEF6,
RBMS3, ACMSD, SVIL, NQO1, TRABD2B, LHFPL2, OGN, BCL2L1, ALKAL1, DAPK1, SERPINF1, PLAUR, LRAT, SPRY1, CASR, SH3PXD2B, BICC1, F2, HEXA, ZMYM5, CLDN11, ASPN, SPSB1, CD276, AHR,
CCL4L2, GJB4, PRRG1, ARIH1, FGG, FAM228A, ERICH5, RNF19A, CFAP95, ARL14, TAS2R50, ITPKC, AQP1, IGFBP7, SNX16, PHF13, MAP3K12, CCDC71L, CFHR1, JMJD6, HTR1D, RIMS1, FGA, RND1, ANKRD28,
CEP57L1, ZNF611, PCDHAC2, AEN, FXYD2, ISLR, ANGPTL2, MRC2, CHSY1, IL1R1, SSC5D, CXCL8, AGT, UBE2E3, MEGF6, CYP4F11, SLC22A1, CCDC3, COL6A3, RGS4, CLCN2, CFHR3, ADCYAP1, RGS3, DLGAP1,
H2AB2, BDKRB2, TSHZ2, SLC4A7, SPTY2D1, NAALADL2, RAD51B, RIPK2, WWP1, EMP1, VSTM2L, GTF2A1L, TCN2, SERPING1, P4HA3, GRIP1, SLC15A1, DUSP5, PANX1, SYNDIG1, ZFP36, TRIM16L, AREG, PTGS2, SDK2,
SLC39A1, TMEM151A, LTBP1, CDC42EP2, COQ10B, ADAMTS16, PDZD8, MMP16, OLFML1, KCND2, TBXAS1, RBP7, COMP, NR4A1, LGALS9C, MSR1, CRYZ, SLC6A20, NUMB, FSHR, TAT, POGLUT2, HBG2, CPZ, CHRNA5,
RUNX1, PRSS23, CPD, MACF1, ARHGAP22, ELOVL7, ACE2, DCUN1D3, ENAH, TBCK, BEND6, ERV3-1, STAT3, VWA3B, TNN, THBS1, TBX20, ADAM28, MAFF, CEP57, CCDC198, HMCN1, SLC35B2, LRRC7, GLB1L,
CPM, POU3F4, KRT222, SEMA3A, CARD6, CEP112, PICALM, PIGK, PCDHA13, IGFALS, LINC01559, PKHD1, ADH1A, SPMAP2L, NTRK2, CC2D2B, SELENOP, MPZL1, TMUB2, CCN2, RUNX1T1, HSD17B3, KLF6, IFI27, C3,
DTWD1, RGS17, CHD1, ITGB5, GXYLT2, SLC10A3, CTIF, FMOD, CCL3L3, LINC01119, ZFAND3, PODNL1, CSGALNACT2, TAFA4, TAOK1, SFTA2, LINC02915, TIMP2, ITSN1, PLSCR1, EEIG2, FPGT, UNC13C, MUC6, EDIL3,
HECW1, OMG, QTMAN, GPATCH2L, RECK, CCDC80, ABHD2, ABCC2, GARIN1A, GFPT2, TNFRSF12A, EMCN, ADAMTS4, WDR45B, PXDC1, ECM1, TP53BP2, SLCO1C1, CSRNP1, PI16, TSNAX-DISC1, MMP23B, PDE1A, CFTR, PCDHAC1,
FCHSD2, SUSD5, CASK, JOSD1, WWOX, GNAZ, STAG2, TVP23C, CXCL16, LGALS9B, PDGFD, C17orf67, HEG1, PGM3, HAUS7, G6PD, PARP8, TGFA, DUSP4, NCMAP, TSPAN9, KBTBD2, FRG1BP, GADD45B, DOK5,
SPESP1, HSPA6, SMOX, TEX29, IBSP, TNFRSF10D, CNTNAP5, IFI44, TRPS1, SEMG1, ZNF365

Low expression (183):
FKSG49, UQCC5, RPS28, ZSWIM9, SERPINI2, NDUFB11, RPS26, RPL4, ZFP41, KRT10, UQCC2, PLEKHG4B, ARG1, C11orf71, OR10AD1, RAB41, H3C10, FEM1A, UFSP1, KRTAP5-1, WNT8B, DHRS2, RPL38, MDH2, IMMP1L,
RPL39, SELENOH, PDCD5, NDUFAF8, MRPL12, UQCC3, PET100, NACA2, UBE2M, TEDC2, NDUFS6, LUC7L2, H4C3, H2BC11, MRPS5, SMDT1, ROPN1B, CPA2, THOP1, MPL, ANKRD33B, MRM1, H3C15, MRPL51, ZNF865,
RPUSD2, TVP23C-CDRT4, RPL24, ITLN2, EMC6, RPL6, ABHD14A-ACY1, SATL1, NHP2, H3C14, SNRPF, EXOSC5, GSG1L, MRM3, TIMM44, ARMC6, SH3GL3, POLD2, C1ORF134, TAS2R19, PRH1, UQCR11, MRPS26, RRS1, MRPL4,
RPS27A, TMEM223, CHRNB1, RPL3L, RTN4R, SNRPD3, CWC15, DRD4, PA2G4, TMIE, TOMM7, SNRNP35, EIF5AL1, IRX3, RPS17, AQP8, CATSPER3, TMEM160, SMTNL1, TAF10, EXOSC6, LRRC47, CYP3A43, WDR5, CTRB1,
TMA7, PMVK, HAO2, RMND5A, C14orf39, TSR2, MRPL2, LSM3, WDR74, RUVBL2, NANOS3, C3orf49, TIMM50, GH1, SART1, CDC34, LINC02691, FKBP1C, ATP5F1D, NUDT19, CCL27, RPS18, SLU7, C10orf95, OPN1SW,
HPDL, ZNF688, PFDN6, PADI1, PSMF1, PSMD3, COQ3, ALG9, CEBPA, RPUSD3, WDR12, ETV2, SLC25A48, RRP15, VDAC2, CDK5RAP1, RPL41, SEM1, TEX56P, TACO1, RNF220, POP7, NMT1, SELENOT, PGAM4,
RPL36A, ROPN1, SOCS7, ATPAF2, KHK, ZACN, BLOC1S5-TXNDC5, TRIR, AFG3L2, RMND5B, RANBP1, SALL4, SNRPE, FBXL18, GUCA1B, NR1I3, RPLP2, TOMM40, CCDC124, KLK2, FKSG48, SERPINE3, CDH22, WIF1, ZNF497,
MDN1, NMU, FGFBP3, BLTP3A, EIF3CL, SURF6, COX17, MALSU1
